PCNA
Homo sapiens, Harmonizome dataset MSigDB Cancer Gene Co-expression Modules

proliferating cell nuclear antigen. The protein encoded by this gene is found in the nucleus and is a cofactor of DNA polymerase delta. The encoded protein acts as a homotrimer and helps increase the processivity of leading strand synthesis during DNA replication. In response to DNA damage, this protein is ubiquitinated and is involved in the RAD6-dependent DNA repair pathway. Two transcript variants encoding the same protein have been found for this gene. Pseudogenes of this gene have been described on chromosome 4 and on the X chromosome. [provided by RefSeq, Jul 2008] (NCBI Entrez Gene Database, 5111)

Link: http://www.broadinstitute.org/gsea/msigdb/cards/MORF_PCNA
Set type: co-expressed gene
Association: gene-gene associations by co-expression of genes across collections of microarray samples
Measurement: gene expression by microarray or RNA-seq

Genes (144):
ANP32B, ASPM, ATP5MC1, ATP5PF, AURKA, AURKB, BANF1, BIRC5, BUB1B, BUB3, C1QBP, CBX3, CCNA2, CCNB2, CCT2, CDC20, CDCA8, CDK1, CENPE, CENPF, CHERP, CKS2, COPS5, CSNK2B, CTCF,
CYCS, DEK, DLGAP5, DNAJC9, DTL, EEF1E1, EIF4H, ERH, ESPL1, FANCI, FBL, FEN1, FOXM1, FUS, G3BP1, GINS1, GINS2, GMNN, H2AX, H2AZ1, HAT1, HMGB2, HMGN1, HMMR, HNRNPA2B1,
HNRNPA3, HNRNPAB, HNRNPM, HPRT1, HSPA9, HSPD1, HSPE1, IFT25, KARS1, KHDRBS1, KIF11, KIF15, KIF18B, MCM2, MCM3, MCM4, MCM5, MCM6, MCM7, MELK, MKI67, MSH2, MSH6, MT1JP, MTHFD1,
MYBL2, NDC80, NDUFS3, NONO, NSD2, NUCLEOLIN, NUSAP1, PA2G4, PARK7, PARP1, PAXIP1, PCLAF, PCNA, PLK4, POLE2, POLE3, POLR2I, PPM1G, PRC1, PRIM1, PRMT1, PSMB2, PSMB7, PSMD8, RACGAP1,
RAD21, RAD51AP1, RAD54L, RAN, RBMX, RFC4, RRM1, RRM2, SET, SHCBP1, SLBP, SLC25A3, SMC1A, SMC2, SMC4, SNRNP200, SNRPA1, SNRPE, SNRPG, SOD1, SRP9, SRSF1, SRSF3, SRSF9, SSBP1,
SUMO1, SYNCRIP, TMPO, TOP2A, TPX2, TRIM28, TTK, TUFM, TYMS, U2AF1, UBA2, UBE2L3, UNG, USP1, VRK1, XPO1, XRCC6, YWHAQ, ZWINT
